Gene set: PMC8906867-pbio.3001569.s011.xlsx-All Genes Up SupT1 XBP1s ATF6-S7 Data List Of All Genes That Were Upregulated In SupT1DAX Cells For XBP1s ATF6 Vs Basal
Species: Homo sapiens
Database: Enrichr library Rummagene signatures
Study: PMC8906867
Set type: gene sets mined from supplementary tables of open-access papers
Resource: https://rummagene.com/

Labelled up (415):
FKBP11 ALKBH7 TMEM50B SELENOM FERMT3 RNF13 FAM3C CORO1B SELENOK LAT MCFD2 PGRMC2 DNAJC12 HM13 CALR NDUFAF3 RGS14 TCEAL8 ADORA2A TAX1BP1 SEC11A CREB3 LIPA HAX1 SDF2L1
GRN SARAF CALCOCO1 COPG1 MESD PILRB NUS1 TMX4 CRELD2 ERP29 REXO2 MPG IFI27L2 MYL6 SDCBP2 NT5DC2 GOLGA2 HBP1 TMEM165 HSD17B4 RUSF1 TMEM41B YIF1B CTBS TMEM205
DERL2 TXNDC5 CLIC1 NEU1 TRIM16L MZB1 TMEM243 RNF181 MTFP1 CETN2 SPCS2 ANG CLSTN3 ARF1 KRTCAP2 TMED7 ABAT CTSD SEC63 ROMO1 TM7SF2 TXNDC15 FAH STT3A TRAPPC6A
GORASP2 TMEM59 UFM1 SND1 SEC13 SRPRB SNPH EIF2AK3 YIPF5 ULBP2 EHD1 MFSD1 GOLPH3L FIS1 DCTN3 TRAM1 SLC35D4 SDF4 MAGT1 USO1 MLEC GCHFR SAR1B SRP19 DDOST
MTDH ALG5 SYTL1 CHMP2A TMED9 MGAT2 S100A11 IFI27 RPS19BP1 SSR3 MTFR1 SIT1 ECI2 COPE CCPG1 SLC35C1 YIF1A RAB24 GOLGB1 PBXIP1 TMC6 CALU WDR45 RWDD2A WBP1
SGK3 MGAT1 TMEM258 RAB5IF ITM2C SHC1 WFS1 SYVN1 SLC30A7 DHRS7 ATP6AP2 S100A6 P4HB ERP44 MRPS14 AKR1A1 RNASE4 EFNA1 SLC10A7 SEC61B CHPF IFI27L1 MSTO1 ANXA2 PREB
NANS SRM TMEM263 CREB3L2 ANXA2P2 MORF4L2 FADD HSP90B1 PDIA6 SLC39A11 LYSMD3 ZFAND2A HSD17B7 TMEM214 STARD4 PRDX5 PSME2 GUK1 DNAJC10 CCDC167 SSR1 SERF2 EDEM1 TVP23C SF3B5
BTG2 LMAN2 PLD3 SEC23B SIRT2 ST6GALNAC4 RAB1A KDELR2 GMPPB SLC52A2 PDXK SEC31A IFT27 ARFIP2 COX14 CD3D MPC2 PDIA4 LARP1B B9D1 WIPI1 ERLEC1 MAN1A2 TRADD ZNHIT1
COG3 OSTC TMED3 ARL1 COX7A2L MYG1 CKAP4 GMPPA MOGS ARF4 RPN1 DNAJB11 ARSA C8orf44-SGK3 WARS1 COPZ1 TBL2 PRDX4 RPL36AL COPB1 TIMP1 TMEM208 CDK2AP2 FKBP14 SRPRA
UAP1 DNAJC3 NUCB2 BCKDHA TRPV2 STX5 NRBF2 SH3BGRL3 TMED7-TICAM2 KDELR1 DDIT3 HEXA FTSJ1 SURF4 FNDC3A TXNDC11 TMED5 WDR83OS PJA2 HSPA13 DSTN EDEM2 NOMO1 PNPLA8 MSMO1
PPIB FAM174B SLC35B1 FICD SLC1A4 CRELD1 RHOQ SELENOS DYRK4 EMP3 SRP72 TVP23C-CDRT4 TIMM17B SRP68 SLC38A10 ISG20 MTURN SPCS1 HYOU1 ORMDL2 DAD1 DDX49 UGDH TRAPPC1 GABARAPL3
NOMO3 MAGED2 MPV17L2 NFXL1 TMEM179B SMIM14 SIL1 RABAC1 XBP1 IL17RE CCDC163 UBXN4 HSP90B2P RPL36A TSPYL2 ANXA5 PDIA3 ANXA6 PLEKHF1 SLC52A1 LMAN1 TRIM16 BET1 FKBP1C NPC2
GOLGA5 PPP2R5B GOSR2 RPN2 TTC17 AACS FKBP2 CCNC CUTA SMPD1 TRAF3IP2 CYTH4 COPB2 CIB1 TCEAL9 SEC24C NDUFA7 GALK2 PLOD3 PLCH2 ARFGAP3 CD63 EMC7 TAP1 SELENOF
DERL3 IL16 ARCN1 ULBP1 COPA MBNL2 DNAJB9 SEC11C GABARAPL1 NOMO2 PRMT2 FKBP1A OS9 SLC39A7 MANF FBXO16 PGM3 ATP6V0B PDIA5 C2CD2L HID1 OST4 SLC30A5 PRRC1 ALOX5AP
CISD2 QPCTL HSD17B8 ATP6V0D1 HSPA5 FTL SERP1 KCNK6 ACADVL MEI1 B4GALT7 RRBP1 DAP TRABD NUCB1 LIME1 SEC61G ERO1B DNAJC25 SSR4 ATRAID PAIP2B DNAJC25-GNG10 IKBIP PLOD1
SCFD1 ARMCX3 ENTPD7 STT3B ADM2 DUSP16 CHCHD2P9 PLPP5 TMED2 TMEM39A HERPUD1 CHCHD2 MYDGF ATP8B2 ULBP3 YIPF2 SPCS3 TVP23B SEC61A1 UROD PLP2 SEL1L LMNA SLC33A1 SERPINF1
CANX DEDD2 SLC39A14 SSR2 CHPF2 HSD17B11 SEC24D HMGCS1 ALG2 LRRC59 TMED10 TCTA YPEL5 SEC22B PTPRN2
